# 3-hydroxypropionate dehydrogenase (NAD+) activity

Organism: Candida tropicalis MYA-3404
Source: Gene Ontology annotations
Aspect: molecular function
Evidence codes: IEA electronic annotation

Catalysis of the reaction: 3-hydroxypropanoate + NAD+ = 3-oxopropanoate + H+ + NADH.

Genes annotated directly (1):
- HPD1 (Hpd1p): enables, IEA

Identifier: GO:0047565
Parent terms: is a oxidoreductase activity, acting on the CH-OH group of donors, NAD or NADP as acceptor
